Organism: Bos taurus
Source: Gene Ontology annotations
Aspect: molecular function
Evidence codes: IEA electronic annotation

Genes annotated directly (1):
- APOE (apolipoprotein E): enables, IEA

GO term: metal chelating activity
The formation of bonds from two or more atoms within the same ligand to a metal atom in complexes in which the metal is part of a ring.
Identifier: GO:0046911
Synonyms: metal chelation
Parent terms: is a metal ion binding
